Organism: Sus scrofa
Source: Gene Ontology annotations
Aspect: biological process
Evidence codes: IEA electronic annotation

Genes annotated directly (1):
- PVALB (parvalbumin): involved in, IEA

GO term: inhibitory chemical synaptic transmission
Synaptic transmission that results in an inhibitory postsynaptic potential.
Identifier: GO:0098977
Parent terms: is a chemical synaptic transmission
